progressive myoclonus epilepsy 8
Rattus norvegicus, Alliance of Genome Resources disease annotations

A progressive myoclonus epilepsy characterized by childhood to adolescent-onset of action myoclonus, generalized tonic-clonic seizures, and slowly progressive, moderate to severe cognitive impairment that has material basis in homozygous or compound heterozygous mutation in CERS1 on chromosome 19p13.11.

Identifier: DOID:0111451
Synonyms: EMP8; EPM8; PME type 8; progressive myoclonic epilepsy 8; progressive myoclonic epilepsy due to CERS1 deficiency; progressive myoclonic epilepsy type 8
Parent terms: is a autosomal recessive disease; is a progressive myoclonus epilepsy
Evidence codes: IEA electronic annotation

Associated genes (1):
- Cers1 (ceramide synthase 1): implicated via orthology, IEA based on CERS1 (Hsa)
